internode region of axon
Gallus gallus, Gene Ontology annotations

An axon part that is located between the nodes of Ranvier and surrounded by compact myelin sheath.

Identifier: GO:0033269
Synonyms: internode
Parent terms: is a cellular anatomical structure; part of main axon
Aspect: cellular component
Evidence codes: IBA biological aspect of ancestor; IEA electronic annotation

Genes annotated directly (2):
- ERMN (ermin): is active in, IBA | located in, IEA
- MBP (myelin basic protein): is active in, IBA
